Gene set: PMC4156247-pr500437x.pdf-5-NEK7 NEK7
Species: Homo sapiens
Database: Enrichr library Rummagene kinases
Study: PMC4156247
Set type: gene sets mined from supplementary tables of open-access papers
Resource: https://rummagene.com/

Genes (39):
- AIFM1 (apoptosis inducing factor mitochondria associated 1)
- AP2A1 (adaptor related protein complex 2 subunit alpha 1)
- AP2B1 (adaptor related protein complex 2 subunit beta 1)
- ARHGEF2 (Rho/Rac guanine nucleotide exchange factor 2)
- ATAD3A (ATPase family AAA domain containing 3A)
- ATAD3B (ATPase family AAA domain containing 3B)
- ATAD3C (ATPase family AAA domain containing 3C)
- CAPRIN1 (cell cycle associated protein 1)
- CDC42 (cell division cycle 42)
- CDK12 (cyclin dependent kinase 12)
- CDK13 (cyclin dependent kinase 13)
- CEP170 (centrosomal protein 170)
- CLASP1 (cytoplasmic linker associated protein 1)
- CLASP2 (cytoplasmic linker associated protein 2)
- DOCK4 (dedicator of cytokinesis 4)
- EEF1A1 (eukaryotic translation elongation factor 1 alpha 1)
- EEF1A1P5 (eukaryotic translation elongation factor 1 alpha 1 pseudogene 5)
- IPO9 (importin 9)
- KIF20A (kinesin family member 20A)
- MAP2 (microtubule associated protein 2)
- MAP7D1 (MAP7 domain containing 1)
- NCAPD2 (non-SMC condensin I complex subunit D2)
- NCAPD3 (non-SMC condensin II complex subunit D3)
- NCAPG (non-SMC condensin I complex subunit G)
- NUMA1 (nuclear mitotic apparatus protein 1)
- PLK1 (polo like kinase 1)
- RAB32 (RAB32, member RAS oncogene family)
- RAD50 (RAD50 double strand break repair protein)
- RCC2 (regulator of chromosome condensation 2)
- RPS27A (ribosomal protein S27a)
- RPS4X (ribosomal protein S4 X-linked)
- RPS6 (ribosomal protein S6)
- SLC25A10 (solute carrier family 25 member 10)
- SMC1A (structural maintenance of chromosomes 1A)
- SMC2 (structural maintenance of chromosomes 2)
- SMC3 (structural maintenance of chromosomes 3)
- SMC4 (structural maintenance of chromosomes 4)
- TUFM (Tu translation elongation factor, mitochondrial)
- ZNF622 (zinc finger protein 622)
